# organophosphate biosynthetic process (GO:0090407)

Organism: Caenorhabditis elegans
Source: WormEnrichr library GO Biological Process AutoRIF
Set type: genes linked to the term through PubMed papers that mention both

Genes (20):
aak-2, ace-3, ace-4, age-1, alfa-1, ced-9, cyb-3, cyp-35A1, cyp-35A2, cyp-35A3, daf-16, daf-2, egl-19, gst-8, mtl-1, mtl-2, sir-2.1, spe-10, spe-15, unc-2
